detection of abiotic stimulus
Caenorhabditis elegans, Gene Ontology annotations

The series of events in which an (non-living) abiotic stimulus is received by a cell and converted into a molecular signal.

Identifier: GO:0009582
Parent terms: is a response to abiotic stimulus; is a detection of stimulus
Child terms with annotated genes: detection of light stimulus (14); detection of temperature stimulus (9); detection of mechanical stimulus (14)
Aspect: biological process
Evidence codes: IEA electronic annotation

Genes annotated directly: involved in, IEA (5):
- daf-11 (Receptor-type guanylate cyclase daf-11;guanylate cyclase)
- egl-19 (Voltage-dependent L-type calcium channel subunit alpha)
- gcy-29 (Receptor-type guanylate cyclase gcy-29)
- gcy-8 (Receptor-type guanylate cyclase gcy-8)
- unc-2 (Voltage-dependent calcium channel type A subunit alpha-1)

Further genes annotated to more specific terms (35):
atx-2, F57C9.6, gcy-18, gcy-23, glr-3, goa-1, gpa-3, lite-1, lov-1, mec-1, mec-10, mec-12, mec-14, mec-15, mec-18, mec-2, mec-4, mec-6, mec-7, mec-9, nmur-3, npr-3, odr-1, pde-1, pde-2,
pde-3, pde-5, pezo-1, pkd-2, sel-12, sro-1, tax-4, tbg-1, ZK813.5, zyg-1
